# Integral component of endoplasmic reticulum membrane

Organism: Homo sapiens
Source: Enrichr library Jensen COMPARTMENTS
Set type: proteins located in a subcellular compartment
Resource: http://compartments.jensenlab.org/

Genes (135):
- ABCB9 (ATP binding cassette subfamily B member 9)
- ACER3 (alkaline ceramidase 3)
- AMFR (autocrine motility factor receptor)
- ANKLE2 (ankyrin repeat and LEM domain containing 2)
- ARL6IP1 (ARL6 interacting reticulophagy regulator 1)
- ASPH (aspartate beta-hydroxylase)
- ATF6 (activating transcription factor 6)
- ATF6B (activating transcription factor 6 beta)
- AUP1 (AUP1 lipid droplet regulating VLDL assembly factor)
- BCAP31 (B cell receptor associated protein 31)
- BFAR (bifunctional apoptosis regulator)
- BNIP1 (BCL2 interacting protein 1)
- BSCL2 (BSCL2 lipid droplet biogenesis associated, seipin)
- CALR (calreticulin)
- CANX (calnexin)
- CD74 (CD74 molecule)
- CLN3 (CLN3 lysosomal/endosomal transmembrane protein, battenin)
- CREB3 (cAMP responsive element binding protein 3)
- DCSTAMP (dendrocyte expressed seven transmembrane protein)
- DERL1 (derlin 1)
- DERL2 (derlin 2)
- DERL3 (derlin 3)
- DGAT2 (diacylglycerol O-acyltransferase 2)
- DHCR7 (7-dehydrocholesterol reductase)
- DHRS9 (dehydrogenase/reductase 9)
- DOLK (dolichol kinase)
- DOLPP1 (dolichyldiphosphatase 1)
- DPAGT1 (dolichyl-phosphate N-acetylglucosaminephosphotransferase 1)
- DPM2 (dolichyl-phosphate mannosyltransferase subunit 2, regulatory)
- DPM3 (dolichyl-phosphate mannosyltransferase subunit 3, regulatory)
- EDEM1 (ER degradation enhancing alpha-mannosidase like protein 1)
- EIF2AK3 (eukaryotic translation initiation factor 2 alpha kinase 3)
- ELOVL1 (ELOVL fatty acid elongase 1)
- ELOVL2 (ELOVL fatty acid elongase 2)
- ELOVL3 (ELOVL fatty acid elongase 3)
- ELOVL4 (ELOVL fatty acid elongase 4)
- ELOVL5 (ELOVL fatty acid elongase 5)
- ELOVL6 (ELOVL fatty acid elongase 6)
- ELOVL7 (ELOVL fatty acid elongase 7)
- EMC1 (ER membrane protein complex subunit 1)
- EMC10 (ER membrane protein complex subunit 10)
- EMC2 (ER membrane protein complex subunit 2)
- EMC3 (ER membrane protein complex subunit 3)
- EMC4 (ER membrane protein complex subunit 4)
- EMC6 (ER membrane protein complex subunit 6)
- EMC7 (ER membrane protein complex subunit 7)
- EMC8 (ER membrane protein complex subunit 8)
- EMC9 (ER membrane protein complex subunit 9)
- ERN1 (endoplasmic reticulum to nucleus signaling 1)
- EXT1 (exostosin glycosyltransferase 1)
- FITM1 (fat storage inducing transmembrane protein 1)
- FITM2 (fat storage inducing transmembrane protein 2)
- FKBP8 (FKBP prolyl isomerase 8)
- G6PC1 (glucose-6-phosphatase catalytic subunit 1)
- G6PC2 (glucose-6-phosphatase catalytic subunit 2)
- G6PC3 (glucose-6-phosphatase catalytic subunit 3)
- GPAA1 (glycosylphosphatidylinositol anchor attachment 1)
- HACD1 (3-hydroxyacyl-CoA dehydratase 1)
- HACD2 (3-hydroxyacyl-CoA dehydratase 2)
- HACD3 (3-hydroxyacyl-CoA dehydratase 3)
- HACD4 (3-hydroxyacyl-CoA dehydratase 4)
- HLA-A (major histocompatibility complex, class I, A)
- HLA-B (major histocompatibility complex, class I, B)
- HLA-C (major histocompatibility complex, class I, C)
- HLA-DPA1 (major histocompatibility complex, class II, DP alpha 1)
- HLA-DPB1 (major histocompatibility complex, class II, DP beta 1)
- HLA-DQA2 (major histocompatibility complex, class II, DQ alpha 2)
- HLA-DRA (major histocompatibility complex, class II, DR alpha)
- HLA-DRB1 (major histocompatibility complex, class II, DR beta 1)
- HLA-DRB5 (major histocompatibility complex, class II, DR beta 5)
- HLA-E (major histocompatibility complex, class I, E)
- HLA-F (major histocompatibility complex, class I, F)
- HLA-G (major histocompatibility complex, class I, G)
- HM13 (histocompatibility minor 13)
- HSPA5 (heat shock protein family A (Hsp70) member 5)
- INSIG1 (insulin induced gene 1)
- INSIG2 (insulin induced gene 2)
- LRIT1 (leucine rich repeat, Ig-like and transmembrane domains 1)
- MARCHF6 (membrane associated ring-CH-type finger 6)
- MBOAT4 (membrane bound ghrelin O-acyltransferase MBOAT4)
- MMGT1 (membrane magnesium transporter 1)
- PIGG (phosphatidylinositol glycan anchor biosynthesis class G (EMM blood group))
- PIGK (phosphatidylinositol glycan anchor biosynthesis class K)
- PIGS (phosphatidylinositol glycan anchor biosynthesis class S)
- PIGT (phosphatidylinositol glycan anchor biosynthesis class T)
- PIGU (phosphatidylinositol glycan anchor biosynthesis class U)
- PKD2 (polycystin 2, transient receptor potential cation channel)
- PORCN (porcupine O-acyltransferase)
- PREB (prolactin regulatory element binding)
- RCE1 (Ras converting CAAX endopeptidase 1)
- RETREG1 (reticulophagy regulator 1)
- RHBDD1 (rhomboid domain containing 1)
- RRBP1 (ribosome binding protein 1)
- RTN1 (reticulon 1)
- RTN2 (reticulon 2)
- RTN4 (reticulon 4)
- SACM1L (SAC1 like phosphatidylinositide phosphatase)
- SAMD8 (sterile alpha motif domain containing 8)
- SARAF (store-operated calcium entry associated regulatory factor)
- SEC61A1 (SEC61 translocon subunit alpha 1)
- SELENOS (selenoprotein S)
- SGMS1 (sphingomyelin synthase 1)
- SGMS2 (sphingomyelin synthase 2)
- SGPL1 (sphingosine-1-phosphate lyase 1)
- SLC27A2 (solute carrier family 27 member 2)
- SLC27A5 (solute carrier family 27 member 5)
- SLC35B1 (solute carrier family 35 member B1)
- SLC35B2 (solute carrier family 35 member B2)
- SLC35B3 (solute carrier family 35 member B3)
- SLC35B4 (solute carrier family 35 member B4)
- SLC37A1 (solute carrier family 37 member 1)
- SLC37A2 (solute carrier family 37 member 2)
- SLC37A3 (solute carrier family 37 member 3)
- SPCS1 (signal peptidase complex subunit 1)
- SPPL2A (signal peptide peptidase like 2A)
- SPPL2C (signal peptide peptidase like 2C)
- SPPL3 (signal peptide peptidase like 3)
- SREBF2 (sterol regulatory element binding transcription factor 2)
- STIM1 (stromal interaction molecule 1)
- SYVN1 (synoviolin 1)
- TAP1 (transporter 1, ATP binding cassette subfamily B member)
- TAP2 (transporter 2, ATP binding cassette subfamily B member)
- TAPBP (TAP binding protein)
- TBL2 (transducin beta like 2)
- TECR (trans-2,3-enoyl-CoA reductase)
- TEX261 (testis expressed 261)
- TM7SF2 (transmembrane 7 superfamily member 2)
- TMCO1 (transmembrane and coiled-coil domains 1)
- TMEM33 (transmembrane protein 33)
- UPK2 (uroplakin 2)
- WFS1 (wolframin ER transmembrane glycoprotein)
- XBP1 (X-box binding protein 1)
- XXYLT1 (xyloside xylosyltransferase 1)
- ZFYVE27 (zinc finger FYVE-type containing 27)
- ZMPSTE24 (zinc metallopeptidase STE24)
